resistance to chemicals: decreased (azetidine-2-carboxylic acid)
Saccharomyces cerevisiae S288C, Saccharomyces Genome Database phenotype annotations

Parent terms: is a resistance to chemicals: decreased

Genes whose perturbation gives this phenotype (38):
- BRO1 (Bro1p): null, classical genetics, minimal ammonia PMID:16641373; null, systematic mutation set, minimal urea, hypersensitive mutant unable to grow above 7 mg/L PMID:16641373
- CCT2 (chaperonin-containing T-complex subunit CCT2): reduction of function, classical genetics, azetidine-2-carboxylic acid (AZC) is a proline analog that prevents correct folding when incorporate PMID:16413483
- CPR7 (peptidylprolyl isomerase CPR7): null, classical genetics, azetidine-2-carboxylic acid (AZC) is a proline analog that prevents correct folding when incorporate PMID:16413483
- DEF1 (DNA damage-responsive RNA polymerase-degradation factor DEF1): null, systematic mutation set, minimal urea, moderately sensitive mutant unable to grow in concentrations above 12.5 mg/l PMID:16641373
- DID2 (Did2p): null, systematic mutation set, minimal urea, moderately sensitive mutant unable to grow in concentrations above 12.5 mg/l PMID:16641373
- DID4 (ESCRT-III subunit protein DID4): null, classical genetics, minimal ammonia PMID:16641373; null, systematic mutation set, minimal urea, hypersensitive mutant unable to grow above 7 mg/L PMID:16641373
- DOA4 (ubiquitin-specific protease DOA4): null, classical genetics, minimal ammonia PMID:16641373; null, systematic mutation set, minimal urea, hypersensitive mutant unable to grow above 7 mg/L PMID:16641373
- HAA1 (Haa1p): null, classical genetics, increased sensitivity to AZC (using an MIC50 for the wt parent) in the null mutant PMID:42263676; overexpression, classical genetics, increased sensitivity to AZC (using an MIC50 for the wt parent) in a strain induced to form heritabl PMID:42263676
- LOA1 (lysophosphatidic acid acyltransferase LOA1): null, systematic mutation set, minimal urea, hypersensitive mutant unable to grow above 7 mg/L PMID:16641373
- MEC1 (protein kinase MEC1): reduction of function, classical genetics PMID:30130531
- MRPL10 (mitochondrial 54S ribosomal protein uL15m MRPL10): overexpression, classical genetics, increased sensitivity to AZC (using an MIC50 for the wt parent) in a strain induced to form heritabl PMID:42263676
- NHX1 (bifunctional K:H/Na:H antiporter NHX1): null, systematic mutation set, minimal urea, hypersensitive mutant unable to grow above 7 mg/L PMID:16641373
- PAC10 (tubulin-binding prefolding complex subunit PAC10): null, classical genetics, azetidine-2-carboxylic acid (AZC) is a proline analog that prevents correct folding when incorporate PMID:16413483
- PEP1 (type I sorting receptor): null, systematic mutation set, minimal urea, moderately sensitive mutant unable to grow in concentrations above 12.5 mg/l PMID:16641373
- PEP12 (SNAP receptor PEP12): null, systematic mutation set, minimal urea, hypersensitive mutant unable to grow above 7 mg/L PMID:16641373
- PEP3 (tethering complex subunit PEP3): null, systematic mutation set, minimal urea, hypersensitive mutant unable to grow above 7 mg/L PMID:16641373
- PEP7 (phosphatidylinositol-3-phosphate binding protein): null, systematic mutation set, minimal urea, hypersensitive mutant unable to grow above 7 mg/L PMID:16641373
- RFU1 (Rfu1p): overexpression, classical genetics PMID:19410548
- SNF7 (ESCRT-III subunit protein SNF7): null, systematic mutation set, minimal urea, hypersensitive mutant unable to grow above 7 mg/L PMID:16641373
- SNF8 (ESCRT-II subunit protein SNF8): null, systematic mutation set, minimal urea, hypersensitive mutant unable to grow above 7 mg/L PMID:16641373
- SRN2 (ESCRT-I subunit protein SRN2): null, systematic mutation set, minimal urea, hypersensitive mutant unable to grow above 7 mg/L PMID:16641373
- SSZ1 (ribosome-associated complex protein SSZ1): null, classical genetics, azetidine-2-carboxylic acid (AZC) is a proline analog that prevents correct folding when incorporate PMID:16413483
- STP22 (ubiquitin-binding ESCRT-I subunit protein STP22): null, systematic mutation set, minimal urea, hypersensitive mutant unable to grow above 7 mg/L PMID:16641373
- VPS16 (tethering complex subunit VPS16): null, systematic mutation set, minimal urea, moderately sensitive mutant unable to grow in concentrations above 12.5 mg/l PMID:16641373
- VPS20 (ESCRT-III subunit protein VPS20): null, systematic mutation set, minimal urea, hypersensitive mutant unable to grow above 7 mg/L PMID:16641373
- VPS24 (ESCRT-III subunit protein VPS24): null, systematic mutation set, minimal urea, hypersensitive mutant unable to grow above 7 mg/L PMID:16641373
- VPS25 (ESCRT-II subunit protein VPS25): null, systematic mutation set, minimal urea, hypersensitive mutant unable to grow above 7 mg/L PMID:16641373
- VPS27 (ESCRT-0 subunit protein VPS27): null, classical genetics, minimal ammonia PMID:16641373; null, systematic mutation set, minimal urea, hypersensitive mutant unable to grow above 7 mg/L PMID:16641373
- VPS28 (ESCRT-I subunit protein VPS28): null, systematic mutation set, minimal urea, hypersensitive mutant unable to grow above 7 mg/L PMID:16641373
- VPS3 (CORVET complex subunit VPS3): null, systematic mutation set, minimal urea, hypersensitive mutant unable to grow above 7 mg/L PMID:16641373
- VPS36 (ESCRT-II subunit protein VPS36): null, systematic mutation set, minimal urea, hypersensitive mutant unable to grow above 7 mg/L PMID:16641373
- VPS4 (AAA family ATPase VPS4): null, classical genetics, minimal ammonia PMID:16641373; null, systematic mutation set, minimal urea, hypersensitive mutant unable to grow above 7 mg/L PMID:16641373
- VPS60 (Vps60p): null, systematic mutation set, minimal urea, moderately sensitive mutant unable to grow in concentrations above 12.5 mg/l PMID:16641373
- VPS65 (Dubious open reading frame; unlikely to encode a functional protein, based on available experimental and comparative sequence data; not conserved in closely related Saccharomyces species; 75% of ORF overlaps the verified gene SFH1; deletion causes a vacuolar protein sorting defect and blocks anaerobic growth): null, systematic mutation set, minimal urea, hypersensitive mutant unable to grow above 7 mg/L PMID:16641373
- VPS69 (Dubious open reading frame; unlikely to encode a functional protein, based on available experimental and comparative sequence data; not conserved in closely related Saccharomyces species; 85% of ORF overlaps the verified gene SRP54; deletion causes a vacuolar protein sorting defect): null, systematic mutation set, minimal urea, moderately sensitive mutant unable to grow in concentrations above 12.5 mg/l PMID:16641373
- VPS71 (Vps71p): null, systematic mutation set, minimal urea, hypersensitive mutant unable to grow above 7 mg/L PMID:16641373
- VPS72 (Vps72p): null, systematic mutation set, minimal urea, hypersensitive mutant unable to grow above 7 mg/L PMID:16641373
- ZUO1 (zuotin): null, classical genetics, azetidine-2-carboxylic acid (AZC) is a proline analog that prevents correct folding when incorporate PMID:16413483
